Organism: Mus musculus
Source: MSigDB 2026.2.Mm, GO biological process

Members (117):
- 4930447C04Rik (RIKEN cDNA 4930447C04 gene)
- Adrm1 (adhesion regulating molecule 1 26S proteasome ubiquitin receptor)
- Akt1 (Akt serine/threonine kinase 1)
- Amh (anti-Mullerian hormone)
- Asb7 (ankyrin repeat and SOCS box-containing 7)
- Aspm (abnormal spindle microtubule assembly)
- Atm (ataxia telangiectasia mutated)
- Aurka (aurora kinase A)
- Bcas2 (BCAS2 pre-mRNA processing factor)
- Bcl2 (B cell leukemia/lymphoma 2)
- Bmpr1b (bone morphogenetic protein receptor, type 1B)
- Bnc1 (basonuclin zinc finger protein 1)
- Brca2 (breast cancer 2, early onset)
- Ccnb1 (cyclin B1)
- Cdc25b (cell division cycle 25B)
- Cntrl (centriolin)
- Ctnnb1 (catenin beta 1)
- Cyp51 (cytochrome P450, family 51)
- Dazl (deleted in azoospermia-like)
- Dcaf13 (DDB1 and CUL4 associated factor 13)
- Ddx20 (DEAD box helicase 20)
- Dmc1 (DNA meiotic recombinase 1)
- Dmrt1 (doublesex and mab-3 related transcription factor 1)
- Edn1 (endothelin 1)
- Ednra (endothelin receptor type A)
- Ercc1 (excision repair cross-complementing rodent repair deficiency, complementation group 1)
- Ereg (epiregulin)
- Ezhip (EZH inhibitory protein)
- Fancb (Fanconi anemia, complementation group B)
- Fbxo5 (F-box protein 5)
- Fmn2 (formin 2)
- Foxo3 (forkhead box O3)
- Gdf9 (growth differentiation factor 9)
- Gpr149 (G protein-coupled receptor 149)
- Grb14 (growth factor receptor bound protein 14)
- Hexb (hexosaminidase B)
- Hormad1 (HORMA domain containing 1)
- Igf1 (insulin-like growth factor 1)
- Ihh (Indian hedgehog)
- Iho1 (interactor of HORMAD1 1)
- Inhbb (inhibin beta-B)
- Insl3 (insulin-like 3)
- Kash5 (KASH domain containing 5)
- Kat8 (K(lysine) acetyltransferase 8)
- Kmt2d (lysine (K)-specific methyltransferase 2D)
- Lgr5 (leucine rich repeat containing G protein coupled receptor 5)
- Lsm14b (LSM family member 14B)
- Majin (membrane anchored junction protein)
- Marf1 (meiosis regulator and mRNA stability 1)
- Mcmdc2 (minichromosome maintenance domain containing 2)
- Mdk (midkine)
- Mei1 (meiotic double-stranded break formation protein 1)
- Mei4 (meiotic double-stranded break formation protein 4)
- Meioc (meiosis specific with coiled-coil domain)
- Meiosin (meiosis initiator)
- Mettl3 (methyltransferase 3, N6-adenosine-methyltransferase complex catalytic subunit)
- Mlh1 (mutL homolog 1)
- Mos (Mos proto-oncogene, serine/threonine kinase)
- Nanos1 (nanos C2HC-type zinc finger 1)
- Nanos2 (nanos C2HC-type zinc finger 2)
- Nanos3 (nanos C2HC-type zinc finger 3)
- Npm2 (nucleophosmin/nucleoplasmin 2)
- Nppc (natriuretic peptide type C)
- Npr2 (natriuretic peptide receptor 2)
- Oog1 (oogenesin 1)
- Oosp2 (oocyte secreted protein 2)
- Pabpc1l (poly(A) binding protein, cytoplasmic 1-like)
- Pde3a (phosphodiesterase 3A, cGMP inhibited)
- Pde5a (phosphodiesterase 5A, cGMP-specific)
- Piwil2 (piwi-like RNA-mediated gene silencing 2)
- Plcb1 (phospholipase C, beta 1)
- Pld6 (phospholipase D family member 6)
- Ppp2r1a (protein phosphatase 2, regulatory subunit A, alpha)
- Ptk2b (PTK2 protein tyrosine kinase 2 beta)
- Ptn (pleiotrophin)
- Ptx3 (pentraxin related gene)
- Rab24 (RAB24, member RAS oncogene family)
- Rbm46 (RNA binding motif protein 46)
- Rec114 (REC114 meiotic recombination protein)
- Rec8 (REC8 meiotic recombination protein)
- Rps6 (ribosomal protein S6)
- Rps6ka2 (ribosomal protein S6 kinase A2)
- Rxfp2 (relaxin/insulin-like family peptide receptor 2)
- Sebox (SEBOX homeobox)
- Shb (src homology 2 domain-containing transforming protein B)
- Sirt2 (sirtuin 2)
- Sohlh1 (spermatogenesis and oogenesis specific basic helix-loop-helix 1)
- Sohlh2 (spermatogenesis and oogenesis specific basic helix-loop-helix 2)
- Spdya (speedy/RINGO cell cycle regulator family, member A)
- Spo11 (SPO11 initiator of meiotic double stranded breaks)
- Src (src proto-oncogene, non-receptor tyrosine kinase)
- Stra8 (stimulated by retinoic acid gene 8)
- Tdrd1 (tudor domain containing 1)
- Tdrd5 (tudor domain containing 5)
- Tdrd6 (tudor domain containing 6)
- Tdrd7 (tudor domain containing 7)
- Tdrkh (tudor and KH domain containing protein)
- Terb2 (telomere repeat binding bouquet formation protein 2)
- Tm9sf5 (transmembrane 9 superfamily member 5)
- Tnfaip6 (tumor necrosis factor alpha induced protein 6)
- Trip13 (thyroid hormone receptor interactor 13)
- Tut4 (terminal uridylyl transferase 4)
- Tut7 (terminal uridylyl transferase 7)
- Washc1 (WASH complex subunit 1)
- Washc5 (WASH complex subunit 5)
- Wee2 (WEE1 homolog 2 (S. pombe))
- Wnt4 (WNT family member 4)
- Ybx2 (Y box protein 2)
- Ythdc1 (YTH domain containing 1)
- Ythdc2 (YTH domain containing 2)
- Ythdf2 (YTH N6-methyladenosine RNA binding protein 2)
- Zar1 (zygote arrest 1)
- Zar1l (zygote arrest 1-like)
- Zfp830 (zinc finger protein 830)
- Zfx (zinc finger protein X-linked)
- Zglp1 (zinc finger, GATA-like protein 1)
- Zp3 (zona pellucida glycoprotein 3)

Gene set: GOBP_OOGENESIS
oogenesis
Exact source: GO:0048477
